GO term: sperm entry
Species: Mus musculus
Database: Gene Ontology annotations
Description: An endocytosis process that results in penetration of the egg shell through the micropyle (a specialized anterior opening in the vitelline envelope) and entry of the entire sperm, including the surrounding plasma membrane and the sperm tail, into the egg cytoplasm. This step in fertilization is seen in Drosophila, where a plasma membrane fusion event between the sperm and the egg does not occur.
Identifier: GO:0035037
Parent terms: is a endocytosis; part of single fertilization
Aspect: biological process
Evidence codes: IMP mutant phenotype

Genes annotated directly (1):
- Ube3a (ubiquitin protein ligase E3A): acts upstream of or within, IMP PMID:11756548
